Set: Thymus-t Follicular Helper Cell
Species: Homo sapiens
Database: Enrichr library Tabula Sapiens
Set type: marker genes of a cell type
Resource: https://tabula-sapiens-portal.ds.czbiohub.org/

Genes (100):
- MT-CO1 (mitochondrially encoded cytochrome c oxidase I)
- EEF1A1 (eukaryotic translation elongation factor 1 alpha 1)
- RPL41 (ribosomal protein L41)
- RPS19 (ribosomal protein S19)
- RPL29 (ribosomal protein L29)
- TMSB10 (thymosin beta 10)
- RPL11 (ribosomal protein L11)
- RPL6 (ribosomal protein L6)
- H3-3B (H3.3 histone B)
- MT-CO2 (mitochondrially encoded cytochrome c oxidase II)
- RPL36 (ribosomal protein L36)
- RACK1 (receptor for activated C kinase 1)
- PTMA (prothymosin alpha)
- UBA52 (ubiquitin A-52 residue ribosomal protein fusion product 1)
- RPLP2 (ribosomal protein lateral stalk subunit P2)
- FTH1 (ferritin heavy chain 1)
- MT-CO3 (mitochondrially encoded cytochrome c oxidase III)
- RPS6 (ribosomal protein S6)
- RPL7A (ribosomal protein L7a)
- BTG1 (BTG anti-proliferation factor 1)
- FAU (FAU ubiquitin like and ribosomal protein S30 fusion)
- RPS3 (ribosomal protein S3)
- SRGN (serglycin)
- RPL15 (ribosomal protein L15)
- RPL32 (ribosomal protein L32)
- RPL27 (ribosomal protein L27)
- EEF1D (eukaryotic translation elongation factor 1 delta)
- RPS9 (ribosomal protein S9)
- RPL35 (ribosomal protein L35)
- SARAF (store-operated calcium entry associated regulatory factor)
- RPL19 (ribosomal protein L19)
- RPLP1 (ribosomal protein lateral stalk subunit P1)
- RPS14 (ribosomal protein S14)
- JUND (JunD proto-oncogene, AP-1 transcription factor subunit)
- HLA-B (major histocompatibility complex, class I, B)
- RPL18A (ribosomal protein L18a)
- RPL4 (ribosomal protein L4)
- RPL39 (ribosomal protein L39)
- RPL38 (ribosomal protein L38)
- PNRC1 (proline rich nuclear receptor coactivator 1)
- IL7R (interleukin 7 receptor)
- RPL14 (ribosomal protein L14)
- RPS18 (ribosomal protein S18)
- PABPC1 (poly(A) binding protein cytoplasmic 1)
- RPL28 (ribosomal protein L28)
- RPS28 (ribosomal protein S28)
- VIM (vimentin)
- TPT1 (tumor protein, translationally-controlled 1)
- RPL10A (ribosomal protein L10a)
- MT-ND4L (mitochondrially encoded NADH 4L dehydrogenase)
- RPS21 (ribosomal protein S21)
- FTL (ferritin light chain)
- RPL3 (ribosomal protein L3)
- RPSA (ribosomal protein SA)
- RPL30 (ribosomal protein L30)
- RPS25 (ribosomal protein S25)
- RPS23 (ribosomal protein S23)
- FOS (Fos proto-oncogene, AP-1 transcription factor subunit)
- RPS24 (ribosomal protein S24)
- ACTG1 (actin gamma 1)
- RPLP0 (ribosomal protein lateral stalk subunit P0)
- CXCR4 (C-X-C motif chemokine receptor 4)
- RPS2 (ribosomal protein S2)
- RPL34 (ribosomal protein L34)
- RPS3A (ribosomal protein S3A)
- RPL12 (ribosomal protein L12)
- HSPA8 (heat shock protein family A (Hsp70) member 8)
- RPS4X (ribosomal protein S4 X-linked)
- RPS27 (ribosomal protein S27)
- EEF2 (eukaryotic translation elongation factor 2)
- RPL9 (ribosomal protein L9)
- RPL13A (ribosomal protein L13a)
- RPS16 (ribosomal protein S16)
- NACA (nascent polypeptide associated complex subunit alpha)
- RPS13 (ribosomal protein S13)
- RPL37 (ribosomal protein L37)
- RPS27A (ribosomal protein S27a)
- RPL35A (ribosomal protein L35a)
- RPS7 (ribosomal protein S7)
- RPS15 (ribosomal protein S15)
- TSC22D3 (TSC22 domain family member 3)
- RPL8 (ribosomal protein L8)
- EEF1B2 (eukaryotic translation elongation factor 1 beta 2)
- EIF1 (eukaryotic translation initiation factor 1)
- RPL18 (ribosomal protein L18)
- RPL5 (ribosomal protein L5)
- RPL37A (ribosomal protein L37a)
- RPS8 (ribosomal protein S8)
- TMSB4X (thymosin beta 4 X-linked)
- RGCC (regulator of cell cycle)
- KLF2 (KLF transcription factor 2)
- ZFP36 (ZFP36 zinc finger CCCH-type)
- RPS5 (ribosomal protein S5)
- RPL21 (ribosomal protein L21)
- MT-CYB (mitochondrially encoded cytochrome b)
- RPS15A (ribosomal protein S15a)
- RPS29 (ribosomal protein S29)
- B2M (beta-2-microglobulin)
- ZFP36L2 (ZFP36 like 2 zinc finger CCCH-type)
- MT-ND3 (mitochondrially encoded NADH dehydrogenase 3)
